Infectious Disease
Homo sapiens, Enrichr library Reactome Pathways 2024

Set type: genes taking part in a curated pathway
Resource: https://reactome.org/download-data

Genes (1289):
FURIN, H2AC25, IGHV7-81, YWHAQ, CHMP4B, PSIP1, MASP2, MTA3, WIPF3, GANAB, REP, PCSK2, PDCD1, XK, UBC, BCL2L1, MED6, UL111A, RV2238C, SNRPF, MED16, GTF2H1, NFKB1, SECE, RNA4.9,
PTPN11, CHD3, UL15A, M2-1, RPOB, RPL34, VAV2, SYK, UL133, RPL10L, IGLV7-43, UL37, UBE2V1, MED9, PARP14, MT2748, PSMD3, UL117, SPCS1, ACE2, MGAT5, MED17, SUPT4H1, IGKV2D-40, TUBA4B,
US32, MVB12A, HNRNPK, GPC6, TUBB4B, OAS2, GATAD2B, SFTPD, NFKBIA, IGKV2D-30, VPS37A, SMAD4, TUBB8, IRTB, UL25, RCOR1, POLR2C, ELL, MAGT1, RPL28, IGHV4-34, ELOA2, IGLC2, CXCR4, SFN,
S, SNRPD1, RB1, 1B, IL17RA, MGAT4B, NUP50, CD79B, UL103, TAF4, IGLV4-69, RPL35A, GNB1, AP1S3, IGKV2D-28, MED11, HA17, MYO1C, IGLV1-51, IGLV2-8, CD8B, GPC4, H3C15, ZDHHC8, MAPK1,
LEF, SH3GL2, IGLV2-14, AP1G1, UL74, IGHG3, IGLV3-21, NUP43, MED15, ATP1A2, POLR2G, ELOB, NCK1, SRC, BTRC, TAB1, HSPG2, IL17A, ELOC, SDC3, SNRPB, PSMB5, MAP2K3, TLR8, MED25,
RPL36AL, GNB2, UL36, CYBA, GNB4, RELA, RPS24, DYNC1H1, ROCK1, RPS15A, UL79, TAF12, CDK19, GPC2, ARPC1A, PPE2, NRP1, IGLC7, RPL21, VIF, ARIH1, RBBP7, AP1S1, IGHV1-46, PSMC2,
DYNLL2, ERVW-1, FZD7, ANO5, UBB, CHMP2A, TLR2, TEAD1, DYNLL1, XRCC4, RPL38, DAXX, UL147A, ABI1, H2BC4, RPL23, VPS39, 5.8S RRNA, RPL5, MYO10, TUBA1B, VCP, CD247, H2AC11, FAU,
CCNC, SNRPE, BOTE, TGFB1, HSPA1A, CCNK, RPL27A, UL147, CHMP1A, IGLV3-12, PPIG, IRS1, MYO9B, LPDC, AKT1, MED30, CHMP7, HLA-F, TARBP1, EDEM2, PCSK1, CDC42, VAV1, SPCS2, VEGFA,
PSMB6, UBAP1, 6, C3AR1, PHF21A, MED8, TUBB6, UL104, ARID4A, SCP, DDX20, CTSG, VHL, HMOX1, KPNA5, DNAJC3, NS5B, MAP3K7, IGHG2, EP300, ARPC1B, DVL3, UL21A, TOMM70, STX1A,
H2BC5, GEMIN4, WASL, RANBP2, H4C1, GRSF1, UL138, SNRPD2, PSMB1, TAF2, CHMP4A, STX1B, NEDD4L, PSMA7, TAF3, PSMB3, FNTA, UL34, CNBP, H2BC11, HLA-B, TRX-2, ELK1, PSMD13, TUBA1C,
POLR2K, SYT1, NUP210, IFNGR1, ADHE2, PYCARD, ITPR3, OCA2, PLK2, MED20, TRAF3, CREBBP, DUSP16, UL94, NFE2L2, NMI, CHMP5, CBX1, TAT, SECA1, VPS37D, RNMT, RV1282C, GTF2A1, PSMD14,
ACTR3, IGKV1D-16, GNG13, GTF2E1, ROCK2, PSMD7, ADCY9, NCKAP1L, PSMA1, RBX1, UL122, PSMC4, PALS1, MSRA, CTNND1, NOD2, HA, SAPM, GEMIN7, IFNA8, CSNK2B, IFNA6, IGLV7-46, STAM2, RPS7,
PARP1, UL132, US30, 7SL RNA (ENSG00000222619), ARID4B, FUT8, FNTB, UL97, IRAK2, GNAS, CD46, C3, RAB5C, KPNA7, TUBB8B, MAP1LC3B, H2AC1, VAMP1, RPL26, CLTA, H2BC14, RPL39L, RL8A, UL48, H2AC12,
RPL22L1, NFKB2, RPS27A, NCKIPSD, TAF7, PPIA, ISG15, H2BC12, CTSL, GGT1, PIK3R4, CSNK2A2, TUFM, SKP1, RPL39, NOXA1, VPS33A, RV3364C, PSMD2, GNG5, PGK1, PRKX, GNB3, EZH2, PSMA4,
US24, RPL22, CTDP1, NUP58, IFNGR2, US26, UL32, RPSA, NUP54, US34, IKBKG, MED21, PDPK1, VPS33B, GALNT1, PLCG2, UL121, RPL15, SEC24B, ARPC3, WIPF2, TRIM25, PARP9, ST6GALNAC2, HSP90AB1,
5S RRNA, ADCY2, PBRM1, IGHV4-59, UL130, UL44, MVB12B, IFNA2, RPL3, ANO1, RPS8, RPS18, GGTA1, PCBP2, TKFC, GTF2H2, BAIAP2, 18S RRNA, TUBA3E, ANTXR2, TUBAL3, 3B, CTNNB1, G3BP1, YWHAB,
RPL35, IGHV1-69, GGT5, ADCY6, CYFIP1, PRKAR1A, RANGAP1, UL144, TBL1XR1, NUP88, ITPR1, ERCC3, GNG11, P2RX4, TRIM4, SARS CORONAVIRUS, UL26, XPO1, MED26, TLR1, PRKAR2B, DOCK2, SAP30L, VPR, RL9A,
UL131A, ADCY1, AKT3, UL69, UL54, VPS11, PARP16, STAT2, RV1281C, IGKV3-11, SUZ12, RPS26, CHD4, ADORA2B, ZDHHC9, SECY, SPCS3, DYNC1I2, GTF2H4, UBE2N, RPL3L, GPC3, PPP1CC, PPP1R3A, STAT1,
UL43, DVL2, VPS4A, TAF1, REV, MED24, PPP1CA, UL84, RIPK2, SEC24D, TUBA8, HLA-G, GEMIN2, KATG, ADCY4, TRX1, SNF8, IFNAR1, NOXO1, IGKV1D-33, SNRPD3, PML, PARP6, ACTG1, IGHV2-70,
MAPK8, PSTS1, KPNA2, FKBP1A, TUBB, RCAN3, SLC25A6, CLTC, AP1B1, RPS28, RCC1, RPS29, IGLV, CRBN, PLCG1, SYNE1, UL92, L, SAP18, IL18, ESXA, CHMP3, CD9, RPS10, ATP1A3,
ZDHHC11, MED13, MED14, FXYD1, AP2S1, GTF2H5, POLR2H, ADCY7, ACTB, CD28, RHBDF2, UL22A, RV1280C, SIKE1, TUBB1, ENO1, MTA2, RV1410C, RPS21, RPL10, ATP1B1, BANF1, CDK7, NELFA, NCKAP1,
SUPT16H, PPIH, SEH1L, MAP1B, LIG1, UL17, MED7, ATP1B2, ITPR2, SECA2, BECN1, GNAI3, SUMO1, RPL24, FGD1, CCR5, ANO10, KPNB1, KDM1A, DYNC1LI2, CAV1, UL35, HBEGF, GATAD2A, RNF213,
UL78, IL1A, US27, ANO6, APP, NOX1, GAG-POL, NUP214, FXYD4, VPS37C, NOD1, ABI2, GDI1, SNRPG, MAP2K1, UL76, G3BP2, GTF2F2, EIS, PSMA2, PSMB4, ADCY3, SH3GL3, IMPDH2, WIPF1,
CCNT2, POLR2B, GLBN, MAP2K2, SEC11C, VPS4B, ACTR2, CD79A, DPEP1, POLR2F, TMPRSS2, TUSC3, GRB2, IGHV3-30, TXNRD1, BRD4, US28, IFNA14, NUP62, CHUK, ENTPD1, IFNA16, IGKV1D-39, IGLV5-45, GPC1,
PATJ, MGAT1, GNAZ, TRM1, ANTXR1, CEBPD, H2BC9, PTPN6, RNF135, TYK2, PSMA5, IGKV1-16, TUBB4A, RPL18A, PIK3C3, RPS3A, SV2A, ITGA4, ADCY8, TBP, MED4, POLR2L, TRXB, US16, BOTA,
NPIPB3, AAAS, SV2B, IL6, GNAI1, IGF1R, VPS41, MED13L, IFNA1, IGHV2-5, SLC25A4, USH2A, IGHV3-13, RAN, MED29, PSMB2, S1PR1, EIF2AK2, TRXA, SEC13, RPL6, ANO4, ELMO1, IGH, GOLGA7,
HCK, CCNH, RV2779C, IGHV3-53, IGHV4-39, UL119/UL118, TAF9, IGLC3, EEF1A1, IGLV5-37, TAF5, HAVCR1, LYN, RPL27, YWHAZ, N, TRX-CAT1-2, 28S RRNA, MAPK14, MAP2K4, YWHAG, RAB5B, CUL3, AHPD, TRIM28,
AP2A2, UL83, MGAT4C, AHCYL1, TRIM27, RPL37, AP2M1, GNG4, UL87, HLA-E, RPS17, GNB5, TLR9, HLA-A, RPL37A, ST6GALNAC3, IGHV3-48, ST3GAL2, IGLV3-19, FXYD7, STAM, KRCC1, NELFE, GNGT1, GTF2A2,
POM121C, MRC1, PRKACB, PSMD12, FYN, IGLV8-61, POLR2D, RPL7A, HMG20B, RPOA, MET, UL146, CUL5, SEC11A, FCGR2A, ST3GAL3, POLR2I, FXYD3, NMT1, VPS16, NDC1, SYT2, RPL7, EPS15, POLR2A,
JAK2, RPN1, CCNT1, MED1, TUBA3C, UL7, HELI, CALM1, HSPA8, RPLP2, GTF2B, RPS4Y2, PARP10, PNP, DYNC1I1, SIGMAR1, NPM1, NUP160, NELFCD, TUBB3, NCBP1, RPL36, SDC4, GNG10, CYFIP2,
FCGR3A, US18, HDAC2, PSMD8, IRF7, TAF13, UL102, RPS9, MEFV, AGRN, MAN1B1, IL1R1, IGKV5-2, STT3A, H2BC21, RPL13A, DAD1, RPL26L1, GNAI2, NUP133, CVC2, SH, ST3GAL4, ZDHHC5, RPL12,
STING1, UL88, RPL19, PSMC5, NUP93, IGHG1, RPS5, RAB7A, BCAP31, TRX2, IPO5, VPS28, TLR3, E, CHMP2B, UL41A, CREB1, IGLV3-27, PPIB, HERC5, LIG4, CPNT, NUP205, M2-2, VAV3,
H2BC18, IFNAR2, RRM1, H2AC7, NCOR1, SEC24C, IRAK1, RPS3, CYSLTR2, NUP35, RL1, LCK, IGKV1-33, PSMB7, PSMD6, UL96, CD209, IGLV3-16, MED18, RPS14, PABPN1, US34A, RPS12, SOS1, RPS27L,
ZBP1, ITGB1, ISCU, RPL14, ABL1, RPL4, RPL32, VAMP2, WASF2, IL6R, BOTD, JAK3, HDAC3, GAG, TRS-TGA2-1, H2AC21, SSRP1, VPS25, DBP, ST6GALNAC4, ELMO2, UL52, EEF2, TPO, BOTF,
IGHV3-23, GH, PSMA6, GL, BLOC1S6, RPS16, FEN1, SNAP25, VPS36, CDK8, PARP4, ANO3, NELFB, RPL30, IRF3, SUPT5H, MAN2A1, FXYD6, H2BC13, ZDHHC2, PSMD11, CDK9, IGLC1, SECG, NUP42,
RPL18, HLA-H, PDCD6IP, BRK1, FXYD2, BFR, IGLC6, LARP1, IGLV1-44, ZDHHC20, H2BC15, IFNB1, NHERF4, RPL41, SUGT1, BLNK, IGLV2-18, NT5E, MED22, HGS, IFNA5, TAF11, HNRNPA1, ZCRB1, UL120,
RPS2, SODB, TJP1, WASF1, IFNA7, VPS37B, RL11, IGLV4-3, IGHG4, IGKV1-17, IGLV2-33, GNG3, CRB3, GEMIN8, 1C, IGKV1D-12, IGKV3D-20, SEM1, XRCC6, RPL29, CSNK1A1, IMPDH1, NUP37, IGLV11-55, NTNHA,
SAP30, IGLV1-47, IGHV3-7, ARPC4, BTK, AKT2, MYH9, GUCY2C, H2BC3, PB2, 7SL RNA (ENSG00000222639), MAPK3, GTF2F1, APOBEC3G, NUCLEOLIN, GPC5, AP2A1, RAB5A, RL10, IGHM, TXN, RAE1, ESXH, RPS27, SV2C,
PRKACG, RPOC, DVL1, VPS45, NR3C1, PSMD1, UBE2L6, IGLV1-36, SP1, TCEA1, US33A, UL80, HDAC1, NOS2, TAB3, SFPQ, TAF6, GNG12, VTA1, DPEP2, H2AC6, ELOA, MED31, CD4, 7A,
TPR, DDX5, SUDS3, RPL13, UL9, UL47, REST, SDC1, TUBB2A, GEMIN5, UL71, HSP90AA1, MAVS, SH3GL1, TAF15, CSNK2A1, UL95, UL91, IGLV3-1, LY96, YES1, B2M, RPS25, IL17F, RPL11,
YWHAE, SRPK1, ANO7, RNGTT, ARPC5, IGKV3-20, PTK2, BFRB, MAP2K6, IGKV3-15, WNT5A, DDOST, HUMAN RESPIRATORY SYNCYTIAL VIRUS A, CDH1, ATP1B3, RPS6, SH3KBP1, RPS20, IGHV1-2, IGKV1-39, RPL31, H2AC20, GB, SECF, SMAD3,
TAF9B, RPL17, GPS2, TLR7, S100B, KPNA4, UL70, UL123, UL27, NUP98, LPRM, RPL36A, INLA, RANBP1, POLR2J, IFIH1, WAS, MOGS, RPS11, CORO1A, CBLL1, ST3GAL1, ADCY5, CD163, CALR,
HLA-C, MTA1, SERPINE1, SEC24A, POM121, CANX, SEC23A, GJA1, HA70, ADRM1, NME1, IFNA21, IGKV1-12, UVRAG, IGKV4-1, DLAT, RIGI, XRCC5, MED10, SGTA, RPS15, PTPA, PAK2, MASP1, ATP1A4,
IFNA10, ST6GAL1, TXNIP, NUP85, RPS13, CLEC4M, US23, H2BC1, PRDX1, MED27, PSTPIP1, COMT, F, RAC1, WASF3, NLRP12, GTF2H3, HA-33, IGKV2-29, NLRP3, CBL, PTGES3, FGR, H2BC17, ZDHHC3,
IGLV2-23, MGAT4A, STA1, MBL2, ANO2, ANO8, MGAT2, NCBP2, IRTA, GNAT3, UL31, AP2B1, SMN1, PSMC3, UL38, RPS4X, RIPK3, MNAT1, ATP1A1, ATG14, PRKAR2A, GNG2, HUMAN RESPIRATORY SYNCYTIAL VIRUS A2, TAB2, GEMIN6,
RPL10A, PRKCSH, GSDMD, KPNA1, NS, AP1S2, GSK3A, CVC1, VPS18, IGLV1-40, JUN, H2AC4, RPLP0, FKBP4, ARF1, CPSF4, 3A, RPS19, TETX, RUNX1, IGKV1-5, ERCC2, MED12, YWHAH, IL10,
GTF2E2, NUP107, TBK1, IGLV10-54, IKBKE, MED28, TRAF6, PPP1CB, GNG8, CX3CR1, UL98, TBL1X, EGFR, CD14, RPL23A, ESXG, RPS23, NUP155, SLC25A5, IL17RC, RPN2, SAR1B, RPOZ, P2RX7, SDC2,
DUT, IGLV3-22, IGHV3-33, MYO5A, DOCK1, PRKAR1B, NUP153, TLR6, IGLV4-60, RIPK1, RPL9, CYA, CHMP4C, GNGT2, H2AC14, SECD, RV1283C, PRKACA, IGLV2-11, AHPC, TUBA1A, IGKC, BOTB, M, UL148,
RPS4Y1, PRMT1, RBBP4, IFNA4, TUBA4A, UBA52, TLR4, PACS1, US22, FCGR1A, INLB, TAF4B, JAK1, IGKV2-28, TAF7L, KPNA3, UL112/UL113, ADAM17, PSMC6, TAF1L, AP1M2, NMT2, PSMC1, CRK, BST2,
IGHV3-11, SODC, NUP188, NCOR2, CD3G, BOTG, MYH2, TAF10, ITCH, LPRG, LPG1G2, UL99, POLR2E, CASP1, IL1B, IFNA17, MED19, CYSLTR1, G, GSK3B, ENTPD5, IGHV3-9, TSG101, LTF, RV3654C,
PSMA3, MAP2K7, UBE2I, HH5 STRAIN MERLIN COMPLETE GENOME, CHMP6, H2AC18, ANO9, 9B, IGHD, MBD3, H3C8, RPL8, IGLV6-57, AP1M1, PKLR, IGKV2-30, GN, UL124, UL82, RV3655C, HMGA1, H2BC26, US20, EED, RPLP1,
BRMS1, TUBB2B, ARPC2, RV2895C, SRPK2, MED23, IGLV3-25, UL114, ATP6V1H, DYNC1LI1, KEAP1, PARP8, GNG7, IKBKB
